Set: lung disease
Species: Homo sapiens
Database: Harmonizome dataset GWASdb SNP-Disease Associations
Description: A lower respiratory tract disease in which the function of the lungs is adversely affected by narrowing or blockage of the airways resulting in poor air flow, a loss of elasticity in the lungs that produces a decrease in the total volume of air that the lungs are able to hold, and clotting, scarring, or inflammation of the blood vessels that affect the ability of the lungs to take up oxygen and to release carbon dioxide. (Human Disease Ontology, DOID_850)
Link: http://jjwanglab.org/gwasdb/gwasdb2/gwasdb2/go_trait/DOID:850
Set type: disease
Association: gene-disease associations by manual GWAS curation
Measurement: genetic association by data aggregation from genome-wide association and other genetic association studies

Genes (2204):
IL33R, IL23R, HLA-DQA1, ARHGEF38, LRRTM4, RPL22L1, GSTCD, MYBPC1, PSD3, AGER, C3orf49, TUBGCP6, LNPEP, IPO8, THSD4, GPX2, MTERF3, ADGRB3, CNGB1, COL21A1, IL18RAP, WDR33, CERKL, FOXK1, SYNE1,
CTNNA3, IGSF11, MED12L, CCSER1, MYO16, CTIF, ETV6, ZNF385D, OFCC1, TMEM181, OXR1, RIMS2, UBA6, GNRHR, SHISA9, PROC, BRIP1, SAMD4A, OCA2, SGCD, MICAL3, GPR137B, GABBR2, ATF6, IL18R1,
MAML2, GSDMC, OR52L1, RETSAT, TC2N, PLPPR4, MEP1A, ADGRF5, CPNE5, MYO7B, TMEFF2, COBLL1, SHISA6, AOAH, RCAN1, FSTL5, VAV3, TMEM267, UQCRB, ST8SIA2, SLC9A4, LOC100507662, RBFOX1, DCLK1, LTBP1,
PLAUR, MEAK7, FOXN3, NRXN3, ATF7IP, SYN3, SLC22A2, WWOX, SLC25A29, EPB41L4A, DROSHA, PRRC2C, INTS12, HTR4, FRAS1, CADPS, STOX2, PLCB4, NCOA7, LOC283299, NOTCH4, TENM1, ANGPT2, GPATCH4, LUC7L3,
MEGF11, RPA1, LMO3, CSMD1, NRDE2, APBB1IP, ATG16L1, EGFR, IL36B, TMEM71, TNPO3, TNXB, DOP1B, CDKAL1, ASTN2, MYO10, CD3E, FKBP14, LRFN2, ABI1, SP140L, IGF1R, DYNC2H1, SLC2A13, PPP1R16B,
ESR1, RNF150, TLE1, SHANK2, DGKB, PDE4B, GNE, CELSR1, ANXA4, NEXMIF, LMBR1, PDE1A, VLDLR, CSMD2, PARVA, PRKN, KDM4C, CASC2, CACNB2, POLG, ZP3, IL17RB, TTC7B, AKAIN1, ABCB7,
RAC1, SYT6, PTPN1, USH2A, ALDH3B2, MCTP1, SUGCT, ZBTB16, CYYR1, CHL1, MFAP2, DHRS1, ABLIM2, STAT1, FAM194C, CIBAR1-DT, GSAP, KSR2, GRHL2, MEIS2, OPCML, PDS5A, PNOC, LSM4, NIBAN1,
PRR5L, ROBO2, SLC8A1, PDZRN4, FAH, PDZD2, GALNTL6, AARS2, C2CD2, GYS1, CRX, SLCO1C1, ANGPT1, SMC1B, GARRE1, MTUS1, SSC4D, ITGB3, BMERB1, MYO5B, FHIT, GRM1, GP5, KCNA2, MAGEB10,
TBX15, SFXN4, PAG1, TSHZ2, DIAPH3, CHD9, PTPRD, GABRG3, NELL1, SEPHS1, CAMKK1, GALNT18, CCSER2, SLC6A18, FAT4, SGPL1, CHEK2, PTPRR, NMT1, DYNC1I1, SLC2A14, KCNB1, SCEL, ZBTB20, RAB27A,
TBC1D32, NPAS3, IL1RN, KIAA0825, SYNM, SMG7, OR52B6, DRC5, YPEL2, ESRRG, NLRP5, FRMD4A, DAPP1, ANK2, DUSP29, GNB1L, PHLPP1, NRG3, C22orf31, NTRK3, MSH5, CDH13, ATP10A, LOC285768, PPP2R3A,
PPARGC1B, OTOGL, CRPPA, SLC12A6, TG, DBH, CAPN13, COL27A1, SLCO1B1, IRF4, GPRIN3, CTNNA2, CSMD3, HERC1, CDH10, PDSS1, INSC, DCBLD2, GRAMD4, ST3GAL6, PALM2AKAP2, TINAG, NRIP1, CHRM2, CCBE1,
SLC9A9, CDH18, RNF220, SYNPR, ODF2L, AGAP1, PIGH, TMEM132B, MYO18B, PPP1R7, KCNB2, COL13A1, BICC1, KCTD16, KLHL1, ZNF84, GALNT14, JAZF1, ADCY9, MAP3K9, LPCAT1, PDE10A, MDC1, C6orf58, FBN3,
RGS20, ADGB, FAM91A1, TBC1D22A, SPOCK1, EDIL3, CACNA1E, CUL4B, CHSY3, B4GALNT3, GNB1, METTL15, SEMA6D, PGBD5, BCR, THRB, GSG1L, HYDIN, SGK1, SNAPC4, SLC24A2, PDE11A, RPRD2, SQSTM1, ITPR1,
E2F3, CPS1, F13A1, OR2L13, SRGAP3, YWHAG, GLYATL3, NQO2, BIK, SUCLG2, SIPA1L2, PBX1, DPP10, ABCC8, HLA-DMB, MS4A6E, MAD1L1, SLC12A2, PLB1, DOCK9, DNAJA2, COL6A3, EFCAB6, EYS, CLSTN2,
LSAMP, CDA, PRELID3A, DAGLB, FGF19, FLJ16171, DSE, STXBP6, WWC1, OLFM1, RYR2, RAB38, FAM13A, ABAT, TIAM1, FREM2, USP31, CHODL, SAMD12, STYK1, RELL1, CTNND2, CLIP1, LOC728755, ITGA9,
PHACTR2, MYO1B, MTMR7, AGGF1, LRRC4C, SPTBN4, MANBA, RPS6KA2, CASQ2, TENM4, WRNIP1, C2, KIF13B, ZNF160, CNTNAP2, TP63, UBLCP1, SDCBP2, KCNMA1, DGKG, NALCN, CCDC85A, TDRKH, KIF6, CEP44,
KYNU, MYO5A, ARHGAP31, RARB, TMEFF1, LPP, CLMP, SDK1, C20orf181, DNAH5, SLC25A18, MOCOS, RGS6, NUDT21, ACSS3, CAND2, ARID1B, LINGO2, BLTP1, FKBP1B, SIRPG, LOC643542, NTSR1, CD101, POLE2,
SLA, PLXDC2, COL6A5, PTPN4, ARHGAP20, ZNF155, SPTA1, BMPR1B, SORCS1, DUSP14, NDUFS2, DSCAM, TMEM65, FGF14, GPC6, DNAAF2, IDH2, KIRREL3, DCC, GRIK2, MTSS1, CREB3L2, TCF4, NIPAL2, STARD9,
PKP2, MGC27382, RBM47, TERT, BFSP2, CNTNAP4, DMD, ADAMTS17, INTS4, PIGG, DIPK2B, KCTD8, STX18, CLMN, P2RX3, RORB, MGAT5, RSU1, IQSEC3, GNAO1, SHROOM4, DAAM1, FBXO8, TM4SF4, HCN4,
FUT8, BCL2, ELAPOR2, RBFOX3, SLC45A2, PARVB, FAM135B, CAMTA1, CAP2, CFAP46, TNFSF4, MARCHF2, SLC22A4, SCGB1A1, PTCHD4, NEGR1, TRPM7, SYTL5, TTC28-AS1, SUFU, CORIN, FBXL4, PCSK2, PINK1, ZNF671,
TENM2, PER1, ANKRD24, C2CD5, GRID1, CCPG1, SPTLC3, ZNF592, VPS53, PCDH15, AMACR, KCNJ6, DCAF11, UNC13C, LARGE1, SNRPN, TRAPPC11, MACROH2A1, SCFD2, LOXHD1, FARS2, ERBB4, CEP128, BID, LIG3,
SNHG28, MEF2C, CASP9, BICD1, SGSM2, DOK6, CACNA1A, CHCHD6, TSPOAP1, TRPC5, SMG6, KIF17, LOC400682, ATP10B, NUTM1, CAPN10, ATP2C2, ATXN2L, IGSF21, ERO1B, PAK6, HHAT, TXNDC8, SFXN1, MSX2,
DEXI, SLCO1A2, PRMT8, UBE3C, DPH6, TMTC2, ERCC5, LOC285692, PPFIBP2, RASGEF1A, SOBP, FAM187B, ANO4, EMP2, TRIP11, PXYLP1, ATAT1, ARHGAP24, RTN4RL1, TTC39B, HERC3, KCNG3, ERO1A, LINC01551, CASS4,
DGKH, CARMIL1, RIMBP2, CNTN5, KCNMB4, KCTD10, XKR4, SNPH, TMEM63C, MSI2, FAM184A, RNF103-CHMP3, ELF4, ARHGEF10, TTC23, PHGR1, NOP9, DET1, ANKS1B, DSCR8, ANKH, SARS2, HPSE2, NXPH2, DLC1,
LPAR1, DCUN1D5, MAN1A1, EDARADD, LOC100132735, MTUS2, SLC4A11, SUSD4, DPYSL3, ACTR8, MARCHF1, PKIB, IFT43, ZFAND6, NDST4, LOC349160, TASOR2, NCKAP5, LRBA, SORBS2, GPA33, TACC2, NXPH1, ADGRL3, FAM120A2P,
CCND3, KDM4B, MUC5B, LOC100132891, POC1B, DOCK8, AUTS2, LOC100506474, SRD5A2, AGBL1, PPP3CA, SCN5A, MAIP1, DYNLT3, PKNOX2, BDKRB2, GULP1, PGCKA1, LOC388210, ITSN1, SMYD3, MINDY1, PRRC2B, DNER, FIG4,
UGT1A10, SYT1, GDI2, NID2, ADAM22, DNAAF4, ITGA1, KIAA1549L, CA10, LEF1, NXN, CDK14, LINC02901, TMPRSS15, PAX7, TMEM178A, DAPK1, SYAP1, C12orf42, CPNE3, HIVEP2, DAB1, LOC440292, LRRK2, VPS26C,
ATP8B1, CDH23, ANXA6, ST3GAL1, CTDSPL, FGD4, GSR, LOC100507353, PDPR, ILKAP, CYP39A1, MSRB3, DPYS, PRKCE, BATF3, MED4, DNAI2, LINC03147, SUMF1, LOC100287651, UBR7, SMC5, CLRN1-AS1, ENTREP2, ATPSCKMT,
ZMAT4, TFF3, MPP7, CDC123, SCLT1, GLIS3, ALDH3B1, GLDC, NFATC2, CLNK, KCNQ3, PBLD, CDH12, PRKD3, BACE2, MEP1B, FOXP1, LRMDA, FBXO16, CLASP1, ELAVL2, CD44, ADGRA1, PASD1, OSER1,
TMEM220, ROBO1, CDHR4, KNDC1, PPP1R10, HS3ST4, DPY19L1, XRCC4, TAFA4, SDK2, ZNF106, GOLGB1, LOC100507205, KCNH8, APRT, CDK18, STYXL2, MYO1F, UBE2N, RNF144A, THSD7A, LAMA1, ARHGAP42, MCTP2, GRM7,
PAX9, SLC8A3, PECAM1, PPFIA1, PDE1C, ASIC3, VWA8, DCUN1D1, FBXL7, VTI1A, SLIT3, MSH3, FGF2, STRBP, MIR100HG, ADCY2, VAPB, HMCN1, WHR1, SLC16A2, RNF32, RRM1, BFSP1, PELP1, PTDSS1,
PRKCB, MDGA2, RAD51B, FAM47E, KLF5, CERS3, RSPO2, TNS1, CREB5, MFHAS1, MEMO1, KCNG2, LINC00486, POU6F2, NOX4, SLC2A1, ABCA13, LY86-AS1, ABCC13, MYO3B, HAVCR2, NELL2, NKAIN2, ITIH2, MTURN,
SPC24, GLIS1, PARL, SLC6A19, MAMDC2, LOC100506393, CNTN4, OSBPL6, ARHGEF3, TOR1AIP1, ADD1, IMPA1, CALN1, LOC284395, HMGCLL1, TJP2, ZNF536, CFL1P1, BTBD16, UVSSA, OSBP2, CFAP95, CACNG3, SDC4, DTNB,
NBEA, SLC2A12, CMAHP, KLHDC1, HECW1, DACT1, GALNT16, NTRK2, DMP1, NTM, TARS2, LOC100507377, PLEKHA7, ABCA1, GAS2, CACNG2, MIR99AHG, ZFP30, ESRRB, DACH1, TSC1, CHRNA2, PEX16, PRR16, PNPLA3,
ZNF679, CSNK1E, NEMP2, MAN1A2, ATG4C, ERCC6L2-AS1, EML6, SKAP1, CPA6, TADA2A, ARL15, THEMIS, ZNF571, SGCZ, MCM5, CDH4, C2orf69, PTPRT, ENTPD3, FER, SFMBT1, P3H3, HLA-C, GALNT17, LRP1B,
KCNN1, GFOD3P, NID1, TIMP3, IL1RAPL1, TLL1, NOS1, SFMBT2, NRK, LOC400927, NOD2, KDM7A, SPTBN1, RASGRF2, HNF1B, NFKB1, ZNF664-RFLNA, RUNX2, COQ10B, ADAMTSL1, PTPN22, GRM8, BRMS1L, HS6ST3, ADARB2,
KCNIP4, CHN2, WNK2, FBXW12, SEMA3E, CYP1B1-AS1, GSTZ1, TEX11, CUX1, PIK3C2G, FRMD6, PCBP3, BNC2, AHSA1, LOC100506476, CPT1A, HMGN3, NR5A2, CACNA2D3, TSBP1, CMTM1, MR1, RORA, TMEM132E-DT, RASSF8,
RUFY4, IL12A, BAG3, CSTPP1, SLC39A12, SOX5, ZNF154, GMPS, ACSBG1, PLEKHG3, AP2B1, CLUH, SKAP2, RHOU, DPYSL5, MEGF10, DCHS2, AFTPH, CHD1L, TRAM2, COL23A1, GPC5, ST6GALNAC3, NCAPG, CDYL,
EIF2AK2, PALLD, LOC100128714, ANTXRL, OSBP, FBXO17, RIMS1, PLEKHH1, KIAA0586, ENPP2, ADPRM, PRUNE1, PHF21B, BDNF-AS, ADGRG6, LIMCH1, APBB2, SEPTIN2, AGBL4, ZNF862, USP46, EBF1, TMEM150B, RALYL, BCRP2,
RNF24, EDNRB, BMAL1, RNF43, FFAR4, NLRC5, SGCG, VPS39, ASB4, KALRN, ZPBP2, COL4A3, GRID2, KIAA1217, SNAP23, PRKCH, GSDMB, CAMK1D, RNMT, CUBN, BNIPL, PAPSS2, CARINH, LOC100506368, RHPN2,
PTCH1, CHAT, ATP8A2, RAP1GAP, MRAS, HOXB3, LCORL, STUM, ACTA2, IKZF3, SLC6A3, RBM43, TNNI3K, PAN3, CFAP74, TEX14, FOXC2, HAUS2, TTLL2, SLC25A48, GABRB1, SLC9A2, SEMA3A, NAALADL2, FARP2,
NFAT5, TGFBR2, ARHGAP26, CEBPZ, DLGAP1, MACROH2A2, KLHL2, SPATA6L, RAB5B, GRAMD1B, ATXN7L1, PPP1R36, LARGE2, PTPRZ1, OARD1, RMST, ADAM19, CFDP1, CCDC38, PRR11, FAM20B, IL27RA, PBX2, NAV2, TNFRSF11A,
CPVL, RIN2, HS3ST2, MGRN1, FLT1, PAX5, GLDN, NADK, ARRDC4, SERINC5, STC1, IER3, SZRD1, MTHFD1, CADPS2, SEMA3F, RNF41, LILRB3, FREM3, SLF1, PREP, DCDC2C, MAPK8IP1, LOC286238, NR4A1,
FANCM, ATE1, AUH, CRP, ATXN2, GEN1, NDUFA13, PEX6, ZSCAN31, SLF2, IL1R1, FAM20A, DSP, PPT2, TOLLIP, SH2B3, RBM39, ABI3BP, MRPS17, GPR65, CRHR1, IL36R, MAPK10, TGM5, AKAP13,
KIAA1328, ARMC2, EEF1D, JAKMIP3, LRP1, NMRAL1, NKX2-3, LOC153910, ETS1, NDUFV3, MECOM, CDK2, DEUP1, MMP15, GPR161, TUSC3, INTS9, TAGAP, CNTLN, PLA2G4C, TMEM128, ASB1, PYGM, ERCC3, RAB23,
DAAM2, BTNL2, CHRNA3, BBS2, CERS5, GATAD2A, SORCS2, IVD, CASC15, MICB, SPRED2, TMEM156, ORMDL3, MAPT, CHI3L1, KYAT3, CLRN2, HSD17B12, MBNL1, IL6R, GNG4, MOG, PPP1R14C, PADI3, ARHGEF17,
RABEP1, C1orf115, CARD8, CRB1, LACC1, ATP11A, PUS10, ZKSCAN1, SVEP1, SLC30A8, LY6G6D, BRCA1, GSDMA, RAB5C, LRRC34, CEP43, TAF7, MST1, SMAD3, UACA, CHD7, TMEM254, DPP9, SLC24A3, USP13,
UROS, FBXO38, LOC284294, ARHGEF19, PLXNA4, COL1A2, CTSH, STAT3, DCTN5, PITPNC1, ADARB1, IL33, PGBD1, CACNA1I, NUBP2, FKBP5, TTC21A, AKAP6, TRIM71, LOC100506354, PIGF, ENTPD1, SPRYD4, PACSIN2, SLC6A17,
RHBDD1, ANK1, SNTG1, ONECUT1, DDX39B, PDE9A, NTNG1, LRRC9, DDR1, DCDC2, KANK1, ASXL3, AGL, GNGT1, MAGI2, P2RX7, TRIM27, ABCC1, SEZ6L, DOCK4, GTF2H4, TMEM129, ZNF207, HERC5, GAK,
SYT10, GSTO2, HYKK, ANXA11, ARHGEF15, BAALC, SUOX, SNRPF, SMG1, SEC16A, STARD3, ATG10, IKZF4, HLA-DPA1, IRF2, TSHZ3, MYT1L, GNA14, PTPN2, TNFSF15, WNT3, HCN1, CLOCK, KIF24, BACH2,
PML, FBXO25, PAX3, IGFLR1, COL16A1, ACOXL, GFM1, ANKRD22, MACROD2, PADI2, MTMR3, ZNF503-AS1, HNMT, VRK3, LIPF, MYO1D, ZMIZ1, TTC41P, GABRB3, ABCC3, STAMBPL1, DLG2, NDUFS4, ITLN1, ERC2,
MTHFD1L, SLC12A8, UTRN, TAMM41, RANGAP1, YLPM1, TMOD1, MYNN, ACAP1, NRG1, ACTRT3, ICOSLG, ZNF322, RAD50, REEP1, CYFIP2, TAPBPL, LOC285819, RCHY1, TLN2, MMEL1, RAB4B, HNF1A, CLEC19A, FLJ33534,
FOCAD, NR2C1, NIPAL4, QRSL1, ST3GAL3, PYHIN1, GSTM3, USF1, LOC644145, IL16, NANP, HK1, ARMC1, GRK5, PSMD3, SFTPD, LRP2, CLIP3, PSORS1C1, ICOS, PPFIA2, OTUD3, TTC3, BTN2A1, ANO2,
VWF, SLC66A3, TRPC7, DHX58, PRKCI, EEF1G, CIMIP5, PLEK, LPIN2, UTP20, SYNE2, PGAP3, CBFA2T3, FMNL2, ZNF559, PLCXD2, ZFYVE19, ADRB2, TRPC3, MTNR1B, ANTXR1, IL2RB, WDR36, ALDH7A1, IQCB1,
CPEB4, YIPF7, GTF2H1, ACLY, NCAPD2, LMX1A, DISP2, SPRYD7, LIN52, UQCC5, SLC39A10, MED24, SPTLC2, RAB31, IREB2, STN1, LOC100506403, PRPF6, TAX1BP1, ATPAF1, PDE4D, KHNYN, N4BP2, TYW1, VASP,
FBXW8, CCHCR1, PRH1-PRR4, NDUFAF2, LOC400794, EMC8, UBE2QL1, FTO, SLC25A16, POLR1A, SPG7, TSEN2, ABHD12, TMTC1, CNPY4, CEP89, PKHD1L1, GAB1, SPPL2C, SESN1, SEC31A, PSAP, ASIC2, KLHL23, P4HA3,
TBC1D1, PRKD1, IL13, MCM3AP, KANSL1, C21orf91-OT1, STYXL1, RNASET2, ERBB2, MB21D2, PPP3R1, GRIA4, FLCN, PM20D2, HSPBAP1, WDR35, EEF1AKMT3, CENATAC, CHRNA5, DENND1B, SLC22A5, DEPTOR, CENPQ, RPA2, ZNF117,
PPP1R12B, AKNAD1, EPHA5, NSF, CCDC149, DNAAF9, TTI2, SLC4A4, TCAP, ADTRP, RIPOR2, PDE7B, SLC7A7, KLHL5, SBF1, GABARAPL2, TESK2, NEDD4L, ABHD10, NWD2, NUMB, TNFRSF13B, EIF2AK1, ZNF148, PLCE1,
PRKAA2, SH2D3A, MAP3K1, PRKG1, FOXO3, ANXA5, HLA-DPB1, SRP9, ANG, LRRC3C, CGGBP1, ALDH9A1, FER1L4, RHOQ, TRERF1, ALDH1L2, ATRNL1, TRA2A, CDKL1, FAM227B, SPATA13, PRSS3, LRP2BP, LOC284837, SURF4,
BOC, ABCC4, TYMS, C4orf33, SEMA5A, TAP2, MTX3, SOCS5, CRIM1, KCNQ5, MCM7, FGF7, ZBTB25, KLB, MRPL14, PNMT, SAR1A, KCNG4, NDUFAB1, ATG2B, PCNX2, EXOSC7, GIPC2, TEP1, SNX29,
SGSM1, EEIG2, UEVLD, UBASH3A, HIVEP3, ATP11AUN, AGFG1, ATG3, NOS2, TSPAN10, NR1I2, SLFN5, PLA1A, FBLN5, C1QTNF3-AMACR, LEPR, CDH17, OSTF1, LOC100287329, STARD13, NMNAT1, ALK, GJA1, MRPL52, FCRLB,
SLC22A23, CDHR3, WDR41, FGD6, ERBB3, SMARCB1, SOCS6, LOC100507616, KCNQ1, FAS, GNA12, ADRA1B, CD69, NUP210, LRRC23, CAPN2, LHFPL6, PIGN, ACO1, DNAJC1, ZNF665, MKLN1, ZNF333, IGHMBP2, NFATC1,
PGM2, KDELR3, ACE, HSF2BP, DOCK7, PTGS2, CEP72, DCPS, AHI1-DT, SPATS2L, HMGXB3, TMF1, RNF14, IGSF3, CD53, EYA1, SLC12A1, CRACR2A, SRP72, TSGA10, ZNF607, UFSP2, LOC100133286, NMT2, OSBPL3,
EAF2, MAST3, WDR27, NFIA, BCL2L12, TMEM72-AS1, TBCK, G2E3, ANKS3, GRM5, VMP1, TMEM61, EPB41L2, SLC5A7, TSHR, ZNF804B, PRKCQ, GNA13, MAP3K5, CTSS, WDR25, PLAAT5, SNTG2, SYNPO2, SEMA7A,
KAZN, MAVS, TLN1, MCPH1, ZNF71, PTPRU, TBC1D10A, WWTR1, TMC3, EPS8L2, GNPTAB, RAB2A, MAP3K13, UNC79, COL22A1, XPR1, SEPTIN9, S100B, PTPRN2, CPSF2, AKAP12, ZMYND8, TSNARE1, HLA-DQB1, CD82,
APTX, CNDP2, SGPP2, DCAF4, CHTOP, SEC61A2, ARMS2, AHRR, SLC3A1, DOCK2, RFC4, ULK4, PLPP3, BRWD1, CRCP, KIF18B, ARHGAP8, RASAL1, RAD51, CIT, RBM6, LOC645177, BLK, ITGB5, PEAK1,
ZNF772, LINC00466, TBCA, UBAP2L, YTHDC1, MYH2, ABR, AGA, ITGA2, XAB2, TTC7A, MICAL2, MEI1, DNAH12, TCP11L1, IPCEF1, ASB3, SPAG16, ALDH3A2, RAPGEF2, TAF1B, KCNH1, TNIP1, ANKIB1, RAB39A,
FOXRED1, TTLL5, CPT1C, PPA1, ZNF501, ZNF10, PPCDC, MLF1, TMEM131L, EHD4, XYLT1, KNSTRN, SULF1, YES1, TTLL9, BCAR3, FBXO11, EFCAB14, PCNX1, RALB, IMMP2L, NMU, CHST14, VIRMA, RARRES1,
SMARCA4, BARX2, KIAA0930, TMTC4, NOP14, MIA2, SLC12A9, EGFLAM, MTCL1, GRIN2A, HDAC9, SNF8, TRAF5, DAG1, LXN, FSTL4, C6orf52, FYB2, RNF5, UST, MUTYH, KDM4D, AOX2P, HLA-DRA, DDX18,
HS1BP3, ZNF132, ELL, PPM1A, FILIP1, CEP68, SLC17A5, SCHIP1, CPNE9, CCT5, ZNF585B, SCNN1B, PAK5, PIK3IP1, TMEM132D, ZNF471, GPR156, MYLK, RIN3, FER1L6, MEAF6, TGFB1, DOCK10, EEPD1, CPNE4,
TCF12, PLAGL1, ATF2, MYH4, CACNA2D1, TTC27, MAPT-AS1, HTR1F, TNKS, ZNF146, LNPK, UNC5C, TAF3, SPINT2, USP47, USP48, FSIP1, ARSB, B4GALT1, CAMTA2, POLR1E, HIBCH, FRK, IRAK2, LRRC43,
LRRC3B, CIITA, NLRP2, CHID1, ZNF423, ADORA1, STK32A, RACK1, OBP2A, MBOAT1, C12orf60, LOC100506023, COL5A3, ELMO1, C19orf12, ABCB10, POLI, ACP6, CPM, TRPM3, LINC01194, SDC2, ABCA11P, IL17RA, NR1D1,
RIOK1, PTGR1, ABLIM1, SIAH3, RPTOR, DNHD1, DNAAF10, SGMS1, OR2C1, HPN, NDUFB7, VARS2, CD55, ENPP5, RAB3C, PINX1, NME4, FANCA, MPP4, DNMT3B, SMARCA5, SEC16B, GCK, SWI5, VSTM2L,
TMCO4, BEND5, C8A, P2RY2, EFCAB11, SCNN1A, MTMR6, MCOLN2, CCDC25, TREML2, FAM221A, PPP2CA, GLB1L3, TASOR, BEST1, TCP11L2, SPATC1, SUN1, SV2B, ATP9A, LOC100506985, AK8, L3MBTL3, SIRAL2, APLP2,
ZNF668, NPC1L1, CHST8, TMBIM4, CGN, GSTA4, LOC441204, DPY19L1P1, HMOX2, AOX1, MAP3K3, C1orf21, LBH, RAB10, CACUL1, MSRA, HBEGF, TBC1D15, KCND2, LAMC1, CDH11, FLNB, CATSPERD, ROPN1, ACTN4,
RBM26, POLR1D, FHIP2A, ZFYVE1, NECAB2, MPPED2, PKP1, TMCC1, OSMR, FCRL1, STMN2, C6, ERICH1, SLC25A21, CARM1, RNF181, AKAP19, PCDHA9, THBS4, CD28, EYA2, NGFR, AKR1C8, TIMCC, CFAP54,
BAZ1A, TGM4, RASSF2, OR51B5, REPS1, STK39, C19orf38, NEBL, CCDC140, CHRNG, ACACA, BRINP3, PCDHGC4, ZEB1, AKR1C3, GREM2, HACL2, TMEM161B, HLA-F-AS1, ZDHHC21, GPLD1, STON2, CDH2, BAHD1, SLC6A5,
HERC2, STAT4, PLGRKT, TMEM62, DMRT3, PIP5K1B, TMEM237, GPR180, DRD2, RBBP5, RCC2, UBR3, ABL1, JPH3, SLIT2, CHD4, MGAT4C, MTERF4, RBM18, ETFRF1, KAT2B, SLC39A11, ANLN, ABCB11, FNDC8,
RBM26-AS1, FAM149A, KCNQ4, TRAF3IP3, PAX8, FAT1, GRIN2B, YAF2, RMP64, ZNF215, NDUFS8, CRYBG1, MAP3K7CL, TANGO2, DNAH8, TBCD, EIF3D, TXNRD2, LRRC28, UBE2D3, NCAM2, HPF1, TACR3, USP3, PHYH,
GYS2, CEP350, NIN, ATF5, RABGAP1L, SMPD3, SLC35D4, RBM25, TNFSF11, TUT7, SPINK8, ZNF3, LOC100506664, SBNO2, ANKAR, WDFY2, CACNA1C, NFKBIZ, CMBL, SCARB1, SCAMP1, MRPL36, EXT1, TBC1D7, TRIM34,
RNF212, PTPRO, BIRC5, RCBTB1, MEIOB, SLC35F3, GNL2, MYLK-AS1, PI16, PTGIS, SHANK3, PSMA2, CNST, RMDN3, C1orf162, RSPRY1, USP49, L3HYPDH, INKA2, GUCY2C, CFAP61, LIMK2, IL17RD, TRIM54, ZNF304,
DNM1, RESF1, FBXO45, FHIP2B, ATP6V1G3, NEK9, EIF4G3, LOC100630923, RBMS2, ART3, FAM81A, AKAP3, KMO, VAMP8, SH3TC1, FRYL, MYH11, LYRM7, ZG16B, ELAPOR1, RGL1, PLEC, IRS1, WASL, ASRGL1,
AXIN1, DGKE, TARBP1, DGKD, CSF3R, PUS7L, MAEA, NDC80, STX7, ME2, FLYWCH1, TMEM232, ADCY10, PLEKHG4B, DEAF1, SRC, PVT1, PAXIP1, MGME1, SESTD1, LRRC47, MCMBP, LSM14A, GCKR, MAS1,
CCDC174, PRRC2A, XPO7, AK5, IL10, BCAS4, HECW2, FLVCR1, SP140, RPN2, MIB1, ABCC10, HIGD1C, PLEKHM3, ENAH, DNAH17, CPLX4, GGNBP2, RAMP1, IFT57, CDC16, WNT16, IQGAP1, NOM1, NCOA4,
GATB, TMEM140, RAB14, DYRK1A, PYY, TESPA1, NUP188, LINC00254, RBM27, PRPSAP2, ITGB1BP1, GALNT10, TTC17, HMBOX1, ZNF616, GFM2, HFE, PFN4, MEIS1, ADGRD2, WDR59, WNT5B, PPP1CB, FYB1, MADD,
ZNF57, ITGB3BP, DLEU2, TOR3A, FKBP15, TRIM44, TRPV3, PALD1, ATXN1, NDRG4, GATA4, UTP18, C1orf52, OMA1, ZNF429, SPAST, ERC1, LRGUK, RNF10, STIMATE-MUSTN1, CDC34, CRYAB, NUP50, YBX1, FURIN,
GLI3, NCOA1, DMXL2, OXTR, CDCA7, RDH10, KLF12, ARHGAP40, CRYBG2, ZNF75A, CUL5, NARS2, KREMEN1, GLCCI1, IGFBPL1, ZNF221, INPP1, PSMG2, LYPD5, ATM, COG5, TMC2, CSRNP2, LOC100130987, LSS,
KLHDC8B, AGR2, LOC100506498, ATP2B4, MOV10L1, ST8SIA6, BBS12, ZNF767P, LRRC69, ABCF2, RIPK1, UBE2E1, CRHBP, SLAIN1, SRPK2, AK3, FBXL17, IQGAP2, CBLB, CEP63, SLC17A7, ODF1, SHLD1, TANC1, KLF3,
ADAMTS12, COL24A1, ZBTB40, SNAP91
